Organism: Macaca mulatta
Source: Gene Ontology annotations
Aspect: biological process
Evidence codes: IBA biological aspect of ancestor; IEA electronic annotation

Genes annotated directly (1):
- SLC17A7 (solute carrier family 17 member 7): involved in, IEA

Genes annotated directly: involved in, IBA; IEA (5):
SLC17A1, SLC17A4, SLC34A1, SLC34A2, SLC34A3

GO term: sodium-dependent phosphate transport
The directed movement of phosphate into, out of or within a cell, or between cells, by means of some agent such as a transporter or pore, by a mechanism dependent upon sodium ions.
Identifier: GO:0044341
Parent terms: is a phosphate ion transport
